Organism: Homo sapiens
Source: GeneSigDB
Tissue: Eye
Study organism: Human
Platform: RT-PCR
Source paper: PMID 19266166, Table11

Genes (47):
ABCG4, ABCC8, ABCA13, ABCD3, ABCA3, ABCB5, TAP1, ABCG2, ABCB9, ABCA1, CFTR, ABCB1, ABCG5, ABCG1, ABCB6, ABCB8, ABCB7, ABCD2, ABCB11, ABCA6, ABCC6, ABCC9, ABCC3, ABCA12, ABCA4,
ABCF1, ABCA8, ABCC10, ABCC5, ABCC1, ABCB4, ABCF2, ABCF3, ABCC2, ABCC4, ABCA2, ABCB10, ABCA7, ABCG8, ABCA10, ABCA9, ABCC11, TAP2, ABCE1, ABCA5, ABCD4, ABCD1

Signature: Eye+J425_Hendig09_48genes
Table 1. Gene expression profile of ABC transporters of control cDNA and cDNA derived from Y79 cells
